# PMC7659024-Supplemental Table 2.xlsx-Sheet1-GSE10667 Up

Organism: Homo sapiens
Source: Enrichr library Rummagene signatures
Set type: gene sets mined from supplementary tables of open-access papers
Resource: https://rummagene.com/

Labelled up (159):
RAB31, PNMA1, RPL39L, TNS4, PGF, CEACAM1, YIPF3, SLCO2B1, BCORL1, PDK1, HELLS, LYPD1, GCAT, CCL15, ASPN, NELL1, CXCL5, CLDN14, PSG6, SCARB2, ADRA2A, PSG3, CD70, CXCL6, ZFHX2,
CEACAM5, PLVAP, LYRM4, MYO16, CD99, DNAJA4, SEPTIN8, HR, HABP2, AP2B1, PAX9, CSTF2, SATB2, PCNA, TGFBI, PCCB, WNT10B, LMNB2, SLC67A2, BIRC5, CEACAM6, SLC25A10, SAA4, ITM2C, CTSE,
TRPM2, SOX2, RIBC2, B3GAT1, KRT1, REXO2, UNC119B, MYCN, SFRP1, MSRB2, PSG1, PTCD2, DHX32, STYXL1, MTHFD1, TRIM32, COL14A1, YIPF5, CENPM, PSTPIP2, TDP1, MAFB, MXRA7, KCNN3, AKR1B15,
CCNB1, CHEK2, SRD5A3, DST, TARBP2, NUP43, SPC25, KCNJ16, PRDX2, MEOX1, SERPINB3, EIPR1, PSG8, ZNF750, CAMSAP1, ITGA9, NALF2, XPNPEP2, GAP43, DARS2, CDH22, PPARA, BASP1, CEACAM7, CCNB2,
RNF39, ME2, RPL12, TCFL5, GREM1, SIX1, MAP1A, AKR1B10, PSG4, QPCT, PSG9, CEP97, CCR2, PHLDA3, ZNF688, EFNB3, TMEM184C, TF, PAK1, TPX2, ITGA7, SERPINB4, MLYCD, PSG7, CCNO,
ERLIN1, RBM38, RPS6KA6, CDH2, ENTPD1, PCSK2, NR2F2, TUBA8, SPCS1, NNAT, LMO4, GDI2, GPX7, ASB13, BBS4, AK2, INF2, NFATC4, ITIH1, GRPEL1, FXN, C1S, PTGER1, LXN, MACROH2A1,
FAM169A, VTCN1, SPOCK1, STMN3, TIMP1, DPEP1, CCL23, SDC2, PERP

Study: PMC7659024, GSE10667
